mitotic cell cycle
Arabidopsis thaliana, Gene Ontology annotations

Progression through the phases of the mitotic cell cycle, the most common eukaryotic cell cycle, which canonically comprises four successive phases called G1, S, G2, and M and includes replication of the genome and the subsequent segregation of chromosomes into daughter cells. In some variant cell cycles nuclear replication or nuclear division may not be followed by cell division, or G1 and G2 phases may be absent.

Identifier: GO:0000278
Parent terms: is a cell cycle
Child terms with annotated genes: endomitotic cell cycle (1); cell cycle comprising mitosis without cytokinesis (1); mitotic cell cycle process (196)
Aspect: biological process
Evidence codes: IBA biological aspect of ancestor; IDA direct assay; IEA electronic annotation; IEP expression pattern; IMP mutant phenotype; TAS traceable author statement

Genes annotated directly (22):
- APD1 (RING/U-box superfamily protein): acts upstream of or within, IMP PMID:22897245 | involved in, IMP PMID:22897245; IEA
- APD2 (RING/U-box superfamily protein): acts upstream of or within, IMP PMID:22897245 | involved in, IEA
- APD3 (RING/U-box superfamily protein): acts upstream of or within, IMP PMID:22897245 | involved in, IEA
- APD4 (RING/U-box superfamily protein): acts upstream of or within, IMP PMID:22897245 | involved in, IEA
- AT3G57060 (binding protein): involved in, IEP PMID:23929493; IEA
- AT4G15890 (binding protein): involved in, IEP PMID:23929493
- ATZW10 (centromere/kinetochore protein, putative (ZW10)): involved in, IEA
- AUG2 (HAUS augmin-like complex subunit): acts upstream of or within, IMP PMID:22505726
- CKS1 (cyclin-dependent kinase-subunit 1): acts upstream of or within, IDA PMID:10093894
- CLASP (CLIP-associated protein): acts upstream of or within, IMP PMID:17873093 | involved in, IEA
- GCR1 (G-protein-coupled receptor 1): acts upstream of or within, IDA PMID:11930019
- Haspin (Protein kinase superfamily protein): acts upstream of or within, IMP PMID:21527018 | involved in, IBA
- MIS12 (minichromosome instability 12 (mis12)-like protein): involved in, IEA
- SCC3 (sister-chromatid cohesion protein 3): acts upstream of or within, IMP PMID:16176934
- SKP1 (S phase kinase-associated protein 1): acts upstream of or within, TAS PMID:9530878
- SYN2 (Rad21/Rec8-like family protein): acts upstream of or within, IEP PMID:11410371
- SYN3 (Rad21/Rec8-like family protein): acts upstream of or within, IEP PMID:11410371
- TOP3A (topoisomerase 3alpha): acts upstream of or within, IMP PMID:19096507
- TPX2: involved in, IMP PMID:18941054
- WPP1 (WPP domain protein 1): involved in, IEA; IBA
- WPP2 (WPP domain protein 2): acts upstream of or within, IMP PMID:15548735 | involved in, IEA; IBA
- WPP3 (WPP domain protein 3): involved in, IEA; IBA

Genes annotated directly: involved in, IBA (35):
- APC10 (anaphase promoting complex 10)
- AT1G20570 (Spc97 / Spc98 family of spindle pole body (SBP) component)
- AT2G24970 (spindle/kinetochore-associated protein)
- AT3G42660 (transducin family protein / WD-40 repeat family protein)
- AT3G43610 (Spc97 / Spc98 family of spindle pole body (SBP) component)
- AT3G60660 (spindle/kinetochore-associated-like protein)
- AT4G21820 (binding / calmodulin binding protein)
- AT5G17410 (Spc97 / Spc98 family of spindle pole body (SBP) component)
- ATR (Ataxia telangiectasia-mutated and RAD3-like protein)
- CDT1A (CDT1-like protein A)
- CDT1B (CDT1-like protein B)
- GCP2 (gamma-tubulin complex protein 2)
- GCP4 (GAMMA-TUBULIN COMPLEX PROTEIN 4)
- PP2A (serine/threonine protein phosphatase 2A)
- PP2A-1 (protein phosphatase 2A-2)
- PP2A-2 (protein phosphatase 2A-2)
- PP2A-3 (protein phosphatase 2A-3)
- PP2A-4 (protein phosphatase 2A-4)
- SPC98 (spindle pole body component 98)
- TUA1 (alpha-1 tubulin)
- TUA2 (tubulin alpha-2 chain)
- TUA3 (tubulin alpha-3)
- TUA4 (tubulin alpha-4 chain)
- TUA5 (tubulin alpha-5)
- TUA6 (Tubulin/FtsZ family protein)
- TUB1 (tubulin beta-1 chain)
- TUB2 (tubulin beta chain 2)
- TUB3 (tubulin beta chain 3)
- TUB4 (tubulin beta chain 4)
- TUB5 (tubulin beta-5 chain)
- TUB6 (beta-6 tubulin)
- TUB7 (tubulin beta-7 chain)
- TUB8 (tubulin beta 8)
- TUB9 (tubulin beta-9 chain)
- TUBG1 (gamma-tubulin)

Further genes annotated to more specific terms (189):
CDC45, CSLD1, AT5G52950, CYCD6;1, AT5G05510, CSLG1, ATCSLB05, IRX3, ATRAD17, AT5G65360, MCM2, CYCA2;4, FRA1, AT5G60930, CYCA1;2, AT3G45850, CYC1BAT, EMB2656, CYCB2;1, CENP-C, CYCB1;4, CYCB2;3, ATSMC2, EME1A, CSLB04,
TRM8, RAD51, CYCD5;1, TRM7, AUR3, CSI1, AT4G40040, CYCA1;1, AT5G39770, SMC2, PPK1, CYCB2;2, CYCB1;1, CYCA3;3, CYCD4;1, SGA2, CYCA2;1, AT5G10980, AT2G01210, AT5G12910, CYCA2;3, CSLD2, AT1G75600, PUX3, CYCD7;1,
MCM3, AT5G63690, BRCA1, CSLD4, AT1G76670, CSLB02, MAD2, ICU2, APC2, CESA6, CSLG2, AT5G18700, HEB2, AT5G44270, KICP-02, AtCDC48C, PUX4, AT5G10400, AT3G27360, CYCD4;2, ASF1B, AT1G69400, CESA9, AT2G36200, TRM6,
BARD1, CYCD3;1, AT4G40030, HBT, CSLB03, AT5G19390, CDKB2;1, CDC48, HTR12, CESA1, PHIP1, AT2G37420, CSLD5, AUR1, CSLE1, PSF1, CEV1, CDC27a, AT1G20590, MET1, BUB3.2, TSK, CSLB06, GSL10, CYCD2;1,
NBS1, CYC3B, CSLB01, CTF7, CSLD6, CYCA3;2, CDC2, EMB2771, MGH3, CESA10, AT1G09200, POK1, AT1G11060, MRE11, POK2, EMB2795, AT2G28620, UVI4-LIKE, SDS, AT5G10390, AT1G18550, HTR11, CMT3, BUB3.1, ATN,
DPB, CYCA3;4, AT4G14970, MUS81, CYCJ18, AUR2, AT1G61030, CYCD3;2, BUBR1, CYCB2;4, AT5G12150, AT2G31580, AT1G77620, CSLD3, CYCB1;3, AT3G21660, SMC3, AT5G37478, CYCA3;1, CYCD3;3, RBR1, AT5G15510, POLD2, DUO1, GIP1,
MOR1, CKS2, VAMP721, AT5G07170, AT3G02860, CSLG3, PUX5, FBL17, SAR1, AtCDC48B, AT3G01015, AT2G20635, CESA2, MAD1, REN1, AT1G33940, AT1G13370, MCM6, HEB1, EME1B, CDKB1;1, MCM4, AT4G34660, EMB2773, IRX1,
CDKB1;2, AT1G61000, CYCB3;1, CYCB1;5, CESA5, CYCD1;1, RAD9, CDKB2;2, GIP2, AT1G03290, DL1, pBRP2, AT3G56900, CESA4
